Organism: Mus musculus
Source: Gene Ontology annotations
Aspect: biological process
Evidence codes: IMP mutant phenotype

Genes annotated directly (3):
- Itgam (integrin alpha M): involved in, IMP PMID:9862668
- Pla2g3 (phospholipase A2, group III): involved in, IMP PMID:23624557
- Stat5a (signal transducer and activator of transcription 5A): acts upstream of or within, IMP (positively regulates mast cell differentiation) PMID:15947484

GO term: positive regulation of mast cell differentiation
Any process that increases the rate, frequency or extent of mast cell differentiation, the process in which a relatively unspecialized myeloid precursor cell acquires the specialized features of a mast cell. A mast cell is a cell that is found in almost all tissues containing numerous basophilic granules and capable of releasing large amounts of histamine and heparin upon activation.
Identifier: GO:0060376
Parent terms: is a positive regulation of myeloid leukocyte differentiation; is a regulation of mast cell differentiation
Regulates: positively regulates mast cell differentiation
